Organism: Homo sapiens
Source: Enrichr library GWAS Catalog 2025
Set type: genes mapped to variants associated with a trait
Resource: https://www.ebi.ac.uk/gwas

Genes (16):
- ADAD2 (adenosine deaminase domain containing 2)
- CALM1 (calmodulin 1)
- CDH13 (cadherin 13)
- DGLUCY (D-glutamate cyclase)
- DNAAF1 (dynein axonemal assembly factor 1)
- HSBP1 (heat shock factor binding protein 1)
- HSDL1 (hydroxysteroid dehydrogenase like 1)
- MBTPS1 (membrane bound transcription factor peptidase, site 1)
- NECAB2 (N-terminal EF-hand calcium binding protein 2)
- NRDE2 (NRDE-2, necessary for RNA interference, domain containing)
- OSGIN1 (oxidative stress induced growth inhibitor 1)
- PSMC1 (proteasome 26S subunit, ATPase 1)
- RPS6KA5 (ribosomal protein S6 kinase A5)
- SLC38A8 (solute carrier family 38 member 8)
- TAF1C (TATA-box binding protein associated factor, RNA polymerase I subunit C)
- TTC7B (tetratricopeptide repeat domain 7B)

Gene set: RESPONSE TO PLATINUM-BASED NEOADJUVANT CHEMOTHERAPY IN CERVICAL CANCER
